Set: ABCD4
Species: Homo sapiens
Database: Harmonizome dataset Pathway Commons Protein-Protein Interactions
Description: ATP-binding cassette, sub-family D (ALD), member 4. The protein encoded by this gene is a member of the superfamily of ATP-binding cassette (ABC) transporters. ABC proteins transport various molecules across extra- and intra-cellular membranes. ABC genes are divided into seven distinct subfamilies (ABC1, MDR/TAP, MRP, ALD, OABP, GCN20, White). This protein is a member of the ALD subfamily, which is involved in peroxisomal import of fatty acids and/or fatty acyl-CoAs in the organelle. All known peroxisomal ABC transporters are half transporters which require a partner half transporter molecule to form a functional homodimeric or heterodimeric transporter. The function of this peroxisomal membrane protein is unknown. However, it is speculated that it may function as a heterodimer for another peroxisomal ABC transporter and, therefore, may modify the adrenoleukodystrophy phenotype. It may also play a role in the process of peroxisome biogenesis. Alternative splicing results in at least two different transcript variants, one which is protein-coding and one which is probably not protein-coding. [provided by RefSeq, Jul 2008] (NCBI Entrez Gene Database, 5826)
Link: http://www.ncbi.nlm.nih.gov/gene/5826
Set type: interacting protein
Association: protein-protein associations from low-throughput or high-throughput protein-protein interaction data
Measurement: association by data aggregation

Genes (4):
DLEU1, PEA15, UBC, XRCC6
